GO term: lamellipodium assembly
Species: Rattus norvegicus
Database: Gene Ontology annotations
Description: Formation of a lamellipodium, a thin sheetlike extension of the surface of a migrating cell.
Identifier: GO:0030032
Synonyms: lamellipodium biosynthesis; lamellipodium formation
Parent terms: is a lamellipodium organization; is a plasma membrane bounded cell projection assembly
Child terms with annotated genes: lamellipodium assembly involved in ameboidal cell migration (1)
Aspect: biological process
Evidence codes: IBA biological aspect of ancestor; IEA electronic annotation; IMP mutant phenotype; ISO sequence orthology; ISS sequence or structural similarity

Genes annotated directly (15):
- Ablim1 (actin-binding LIM protein 1): acts upstream of or within, ISO | involved in, IBA
- Ablim2 (actin binding LIM protein family, member 2): involved in, IBA
- Arhgef6 (Rac/Cdc42 guanine nucleotide exchange factor 6): involved in, ISS; IBA; ISO
- Arhgef7 (Rho guanine nucleotide exchange factor 7): involved in, ISS; IBA; ISO
- Carmil1 (capping protein regulator and myosin 1 linker 1): involved in, IEA; ISO
- Golph3 (golgi phosphoprotein 3): involved in, ISS; ISO
- Itgb1 (integrin subunit beta 1): involved in, IMP (part of cellular response to ATP; occurs in microglial cell; part of cellular response to purine-containing compound; occurs in microglial cell) PMID:20091784
- Nck1 (NCK adaptor protein 1): acts upstream of or within, ISO | involved in, IEA
- Nck2 (NCK adaptor protein 2): acts upstream of or within, ISO | involved in, IEA
- P2ry12 (purinergic receptor P2Y12): involved in, IMP (part of cellular response to ATP; occurs in microglial cell; part of cellular response to purine-containing compound; occurs in microglial cell) PMID:20091784
- Parvb (parvin, beta): involved in, IBA; ISO
- Ptpro (protein tyrosine phosphatase, receptor type, O): involved in, IEA; ISO
- Rac1 (Rac family small GTPase 1): acts upstream of or within, ISO | involved in, ISO
- S1pr1 (sphingosine-1-phosphate receptor 1): involved in, ISS; IEA; ISO
- Whamm (WASP homolog associated with actin, golgi membranes and microtubules): involved in, IEA; ISO

Genes annotated directly: acts upstream of or within, ISO (15):
- Ablim3 (actin binding LIM protein family, member 3)
- Ajuba (ajuba LIM protein)
- Capzb (capping actin protein of muscle Z-line subunit beta)
- Cyfip1 (cytoplasmic FMR1 interacting protein 1)
- Fgd4 (FYVE, RhoGEF and PH domain containing 4)
- Nckap1 (NCK-associated protein 1)
- Nup85 (nucleoporin 85)
- Pmp22 (peripheral myelin protein 22)
- Pxn (paxillin)
- Sh2b1 (SH2B adaptor protein 1)
- Vav2 (vav guanine nucleotide exchange factor 2)
- Vav3 (vav guanine nucleotide exchange factor 3)
- Vcl (vinculin)
- Wasf2 (WASP family member 2)
- Wasf3 (WASP family member 3)

Genes annotated directly: involved in, ISO (7):
Arhgef4, Ccdc88a, Cdh13, Kit, Rhod, Spata13, Spef1

Further genes annotated to more specific terms (1):
- Srgap2 (SLIT-ROBO Rho GTPase activating protein 2)
